pancreas disease
Homo sapiens, Harmonizome dataset DISEASES Text-mining Gene-Disease Association Evidence Scores

An endocrine system disease that is located_in the pancreas. (Human Disease Ontology, DOID_26)

Set type: disease
Association: gene-disease associations from automated text-mining of biomedical literature
Measurement: association by text-mining

Genes (953):
INS, GCG, PRSS1, SPINK1, CCK, SST, DPP4, POMC, INSR, CELA1, CELA3B, LEP, PPY, ABCC8, IGF1, KCNJ11, PNLIP, REG3A, AVP, LPL, TMPRSS15, GCK, GHRH, G6PC1, PLA2G1B,
CRP, GIP, TNF, CFTR, GLUD1, CTRC, IRS1, IL6, GAST, PRSS3, GLP1R, ALB, TRH, CRH, IGFBP1, REG1A, IGF2, MPO, SHBG, CTSB, IGFBP3, NPY, GHRL, PRL, GH1,
HADHA, IAPP, ALPG, ALPP, ALPL, CCKAR, SLC2A2, HADH, PPARG, IL1B, GNRH1, PYGL, ASRGL1, AKT1, LEPR, PYGB, KRAS, HK1, SOD2, NRAS, PYGM, SBDS, GOT2, CPB1, HRAS,
GLS2, APOB, ACADVL, IRS2, HMGCL, SULT2A1, GOT1, ACE, ICAM1, IL10, APOC2, SERPINE1, HBA1, HBA2, AGL, CPA6, GPIHBP1, KNG1, SLC2A1, PC, CLPS, SREBF1, GGT1, PPARA, RETN,
FBP1, TGFB1, CALCA, REN, MC4R, GCGR, LTF, NPS, CAT, SLC37A4, UCP2, F2RL1, IGFBP2, FFAR1, PTH, GPX1, FOS, GRP, SLC16A1, TAC1, GAL, F2, GPX5, VMP1, GPX4,
CPT1A, NPTX2, ELANE, LMF1, CPA1, SMUG1, FASN, CD4, FOXO1, SERPINC1, DLL1, REG1B, PLG, TACR1, RNASE2CP, CCL2, HNF4A, KCNJ12, SLC16A7, TLR4, SLC5A2, APOA5, NR3C1, STXBP3, GYS2,
MUL1, MTOR, RNASEH2A, CPT2, UCP1, KLKB1, STAT3, DNAH8, MEN1, CXCL8, F3, UBR1, PYY, GK, PFKM, SELP, JUN, COG2, CELA3A, CA2, GHR, FGF21, RPAP2, AMY2A, CEL,
HAND2, SERPINA1, GCKR, PCLAF, CASP3, TP53, DECR1, SLC25A20, VIP, BHLHA15, HNF1A, ADH1B, FN1, MLN, PTPN1, NOS3, HCRT, EDN1, TF, CYP2E1, MC3R, MLX, ACADS, TRPV1, PTF1A,
APOA1, CHGA, PKM, SOCS3, GUSB, PER2, AGRP, HK2, ADH4, ALDH2, PRG4, EDNRA, IGF1R, CSH2, CSH1, CYP2C9, NUPR1, DNTT, GGT2P, PDX1, PER1, LIPE, KCNJ8, ETFDH, MC2R,
ALMS1, TTR, HMGB1, NTS, AQP2, SLC22A5, GPR83, SELE, AGT, PCK1, HSPA4, ACADM, MPI, ADIPOR1, XBP1, ADRB3, APOE, GATM, TH, PKLR, MMP9, COASY, AVPR2, SCD, MDH2,
G6PD, ITGAM, VAMP8, NFKBIA, MLYCD, PPIG, DBH, UCP3, PCK2, MDH1, GPR119, ADCYAP1, AKT2, TPMT, CORT, BAX, FOXM1, GHSR, GP2, MGAM, DPP9, PTGS2, HPR, CASR, PLA2G2A,
CTRB1, ACLY, HP, CDKN1C, CDKN2A, STX4, ATP12A, ATP4A, IL18, F7, ZDHHC23, EGR1, DPP8, CCN2, IDE, CEACAM1, CTSS, PLAT, APOC3, OXCT1, NPPA, MUC4, CSN1S1, PPARGC1A, ACP3,
LHX4, CD36, ALDOB, GAD2, CTRB2, MIR217, NGF, TIMP1, TEAD2, KLK1, CLDN2, PNMT, MMP2, HMX1, CXCL2, FGD1, GPR142, VCAM1, ACAT2, NAMPT, PHKG2, UBOX5, ELOVL6, PHKB, PCSK2,
FOXA2, SLC25A13, MUC1, HMOX1, GIPR, FTL, FTH1, TBC1D8, RPS6KB1, IL1RN, LPA, CD68, ADIPOR2, MIF, C5AR1, ATIC, ERP27, PTAFR, FOXA3, STAP2, CFD, SERPINA6, CBLIF, LDLR, OCLN,
S100P, PNLIPRP1, ITGA2, MTTP, NFKBIB, CETP, B2M, ESAM, FASLG, SGK1, SCARB1, RIPK1, SELENOI, BRCA2, FADS1, DUOX2, LIPC, CARD17P, CTH, SERPINF2, OXT, TGM4, DGUOK, SLC2A4, SCARB2,
H6PD, CA3, ALLC, IL1A, CD79A, PLA2G6, NOS2, CHRM3, RBP4, LGALS1, TAP1, DUOX1, LMNA, CDH3, PROP1, TIGAR, ADH1A, PIK3C2A, POLG, SPATA21, VEGFA, VWF, TACR2, CYP2C8, PRSS21,
SSTR2, HESX1, LCT, MUC5B, EIF4EBP1, GAPDH, AFP, HSPD1, CBS, JAK2, MAPK8, AQP12A, AGPAT2, GCDH, ETFB, CCKBR, FOXO6, APOA4, TCF7, CCL3, GSK3B, MPV17, GART, CYP2B6, APEH,
ACAT1, F9, PHKA2, PITPNA, TJP1, AHCYL2, APOA2, HPX, FABP4, CCL13, ACAA2, RELA, CRHR2, PPT1, ALDOC, CREB1, PIK3R2, CNR1, HIF1A, SERPINA12, MLXIPL, OR3A1, PFKFB3, CD34, LUM,
BCHE, HAL, HLA-C, CRHR1, ACAD9, PTPN11, NPY5R, XDH, PLTP, CELA2B, BDNF, PLGLA, TRPA1, FGF1, PCNA, GSR, STAR, CHKB, SAV1, FGF2, YPEL1, UBR2, CA1, SLC27A1, SP3,
TREM1, SAT1, PLB1, PDIA2, USF1, TCF7L2, DMRTA1, SMAD4, FABP2, SH2D1A, UQCC3, EIF2S1, ITLN1, RABIF, FOXP3, TIMP2, SLC5A10, GLB1, BGLAP, NDUFA5, NOX1, LCN2, CYP7A1, EIF2AK3, IL36B,
LHX3, GSTA1, HACL2, PLA2G10, OPRM1, IARS1, CS, MMP1, FURIN, ERBB2, DDI1, BSCL2, MGP, PRKD1, NR3C2, PER3, SIRT6, TCN1, SIRT1, RRBP1, RPS6, POU1F1, GSTA3, GSTA2, GSTA4,
HSD11B1, LRRC4C, SMAD3, MSLN, GHRHR, F8, GLS, SKAP2, STAT1, CP, IGFBP4, SGSM3, IHH, NR0B1, RRAGA, STX8, MMD, FNTA, MAPK14, PPP1R3F, CPT1C, CTSE, GPBAR1, PCSK1, GFM1,
AKR1B1, CA4, GNAS, HSPA5, MIR21, ING1, UBR3, CXCL14, OR4F29, PTPA, NACAD, MMP7, TREH, IGLV1-47, LIN9, CPN1, SAA1, PTEN, PDZD2, AHCYL1, SIRT4, F5, GGTLC2, GBE1, VPS50,
SRI, CD40LG, GYS1, SMPD1, SOX9, CDC16, ITGB2, ATF3, PARP1, SHH, SYP, CXCL1, ENO1, PRB2, CHRFAM7A, ASS1, NR1H4, RANBP3, PIK3C3, HTR1A, PNPLA2, USF2, GBP3, SLC22A20P, LAMP2,
ZFPL1, SH3GL1, MEP1B, CLCNKA, PAAF1, NDUFAB1, MYLK2, SELL, LBP, GSTM1, COX4I2, MGARP, HCAR1, WFS1, RPAIN, SNTG1, SERPING1, MEP1A, CPA2, TCHH, MCHR1, GPR26, NSF, MRPL13, A1BG,
GSTT4, GSTT1, IRAK4, PLA2G12B, PAOX, MGLL, SLC39A5, AQP1, IL1R1, SLC8B1, HSPA1A, GAPT, HADHB, ABCE1, STX3, ANGPT2, GGPS1, EPHA5, SCLY, CPA5, STXBP4, SLC37A3, TLCD4, SLC30A3, PIAS1,
RPL3, NEIL3, OGDH, CLDN7, NCR3, CGA, DDC, RPS13, SI, HLA-A, PDIA5, ADRB2, KAT5, TXNIP, CCR1, MBOAT4, KCNMA1, TLR2, LRBA, BSG, IL15, NRK, ERN1, DNAJC16, SPTA1,
HMGCS2, P4HB, SLC5A4, CLCNKB, IGFBP6, ALDOA, RBBP9, AVPR1A, ARHGAP4, PENK, CKAP5, ZBTB17, NTF3, CRYZ, ATL1, ADAMTS13, ARHGEF12, AQP3, AMBP, HIRA, DCSTAMP, HSPE1, EIF6, GLI2, CA10,
ARX, COX4I1, MARCKS, PRODH, FNDC3A, CUTA, NPTN, TOB1, L1CAM, ZIC2, AMT, IRX2-DT, SOX3, MBD3L2, MOSPD3, C2, RNF13, BSND, ACOT7, ITPA, SSBP2, SNAP23, MUC6, ARTN, ALYREF,
CYS1, SDCBP2, SPINK6, ATP8B1, CES1, S100A6, EFNA1, SERPINA4, CDH1, GATA6, ME2, IL2RA, SLC17A7, PSCA, DHX9, MAP1LC3A, IGLV5-52, USH1C, GNB1, ANGPTL4, SCAMP3, PDGFB, WDFY1, NPDC1, ME1,
LRG1, KCNT2, HSD17B6, KRT19, PTH1R, GRM1, FGL2, GDF15, ABR, IGHM, ZSCAN4, KRT8, FADS2, MUC2, SLC12A1, CTXN3, GLI1, ATG16L2, MON1A, IGLV3-21, BECN1, PCOLCE2, NR5A2, STRBP, SOBP,
GZMK, ACACA, SLC7A8, BTG2, FEN1, IRF2, SMO, CAPN2, AIRE, PATZ1, MMD2, PTGIR, PIDD1, JAK1, REL, NES, ATP2A1, SMAD7, KRT7, FICD, CXCL5, MEX3D, TGFBR2, IL33, SLC6A15,
SIM1, ACOX2, SMAD2, CTSL, AVPR1B, PGM1, CDIPT, HINT2, CHI3L1, ZFR, CYTL1, KCNA3, CTSD, EPCAM, MLKL, REG4, RIPK3, ME3, ADORA1, UCN3, S100A12, PDE3B, PPCS, ATP5F1E, MME,
CXCL10, SIK3, HYOU1, NDUFS4, RPN1, NEIL1, CGRRF1, AGPAT1, CTLA4, PALB2, XPNPEP3, LYZ, JAM3, NASP, LMTK2, CNOT2, TXLNG, ABCF1, RBM8A, MEGF6, GRIP1, KCNJ1, SYCN, SCG5, ADGRL4,
SDS, IL22, IGLL5, RPS6KA2, TRPV4, FUT4, HCN3, RYR1, PPARGC1B, ETFA, SREBF2, MGRN1, CRAT, ADGRV1, GNG7, CD69, SRC, CCT2, CXADR, NOTCH1, FBP2, GFRA3, ALOX5, GHDC, CCL4,
NOS1, ATP5MC3, NONO, CPNE3, HSPA8, CASP2, ACACB, SPP1, CTSA, RAPGEF4, DOCK5, TP53INP1, GSTP1, ACE2, DOCK2, RAC2, PTHLH, PARK7, CLDN1, TPST2, PAEP, TRPC3, MUC16, PAQR7, PTCH1,
FOCAD, GCSAM, MT-ATP8, CPE, SFN, TTC19, SNRPD2, ADCY2, OGT, AMY1A, AMY1C, AMY1B, SMR3A, ATP5MC1, GLO1, IL2, PDK2, NLRP3, B3GALT6, FXYD2, HSP90AA1, SLC2A11, IGHA1, UQCRB, NR0B2,
HEBP1, CELA2A, SLC17A6, SLC38A5, SCTR, SGK3, SLCO3A1, UGT1A7, GALR3, WAPL, PARD3, TAT, SLC10A2, CELSR3, GAP43, EGFR, HHAT, TPTE, EIF4A3, TLK2, CPA3, PTK7, PRRX1, WWOX, HLA-DRB1,
IFNA1, CCR2, SLC22A2
